Organism: Canis lupus familiaris
Source: Gene Ontology annotations
Aspect: biological process
Evidence codes: IBA biological aspect of ancestor; IEA electronic annotation; ISS sequence or structural similarity

Genes annotated directly (3):
- FYB1 (FYN binding protein 1): involved in, IEA; IBA
- NME2 (non-metastatic cells 2, protein (NM23B) expressed in): involved in, ISS
- PRAM1 (PML-RARA regulated adaptor molecule 1): involved in, IEA; IBA

Genes annotated directly: involved in, IEA (25):
FERMT2, ITGA6, FCER1G, ITGB1BP1, RCC2, A0A8I3NH79, TEC, FERMT1, ISG15, FERMT3, MADCAM1, FN1, ITGB2, VTN, ITGAD, ITGB4, CD40LG, APOA1, PTK2B, ICAM3, CCN1, SYK, TLN1, ITGA1, COL3A1

Genes annotated directly: involved in, IBA; IEA (29):
- ABL1 (ABL proto-oncogene 1, non-receptor tyrosine kinase)
- ADAM15 (ADAM metallopeptidase domain 15)
- FGR (FGR proto-oncogene, Src family tyrosine kinase)
- ILK (integrin linked kinase)
- ITGA10 (integrin subunit alpha 10)
- ITGA11 (integrin subunit alpha 11)
- ITGA2 (integrin subunit alpha 2)
- ITGA2B (integrin subunit alpha 2b)
- ITGA3 (integrin subunit alpha 3)
- ITGA4 (integrin subunit alpha 4)
- ITGA5 (integrin subunit alpha 5)
- ITGA7 (integrin subunit alpha 7)
- ITGA8 (integrin subunit alpha 8)
- ITGA9 (integrin subunit alpha 9)
- ITGAE (integrin subunit alpha E)
- ITGAL (integrin subunit alpha L)
- ITGAM (integrin subunit alpha M)
- ITGAV (integrin subunit alpha V)
- ITGB1 (integrin subunit beta 1)
- ITGB3 (integrin subunit beta 3)
- ITGB5 (integrin subunit beta 5)
- ITGB6 (integrin subunit beta 6)
- ITGB7 (integrin subunit beta 7)
- ITGB8 (integrin subunit beta 8)
- ITGBL1 (integrin subunit beta like 1)
- MPIG6B (megakaryocyte and platelet inhibitory receptor G6b)
- SEMA7A (semaphorin 7A)
- THY1 (Thy-1 cell surface antigen)
- ZYX (zyxin)

GO term: integrin-mediated signaling pathway
The series of molecular signals initiated by an extracellular ligand binding to an integrin on the surface of a target cell, and ending with the regulation of a downstream cellular process, e.g. transcription.
Identifier: GO:0007229
Synonyms: integrin-mediated signalling pathway
Parent terms: is a cell surface receptor signaling pathway
